Organism: Homo sapiens
Source: Harmonizome dataset Pathway Commons Protein-Protein Interactions
Set type: interacting protein
Association: protein-protein associations from low-throughput or high-throughput protein-protein interaction data
Measurement: association by data aggregation

Genes (45):
- YWHAE (tyrosine 3-monooxygenase/tryptophan 5-monooxygenase activation protein epsilon)
- HNF4A (hepatocyte nuclear factor 4 alpha)
- DNAJA4 (DnaJ heat shock protein family (Hsp40) member A4)
- FBXO6 (F-box protein 6)
- TUBB6 (tubulin beta 6 class V)
- DNAJA2 (DnaJ heat shock protein family (Hsp40) member A2)
- DNAJA1 (DnaJ heat shock protein family (Hsp40) member A1)
- POLR2E (RNA polymerase II, I and III subunit E)
- TUBA4A (tubulin alpha 4a)
- PRPSAP1 (phosphoribosyl pyrophosphate synthetase associated protein 1)
- NARS1 (asparaginyl-tRNA synthetase 1)
- SPG21 (SPG21 abhydrolase domain containing, maspardin)
- TUBA1A (tubulin alpha 1a)
- PHGDH (phosphoglycerate dehydrogenase)
- TWF1 (twinfilin actin binding protein 1)
- PRPS2 (phosphoribosyl pyrophosphate synthetase 2)
- PRKN (parkin RBR E3 ubiquitin protein ligase)
- RUVBL1 (RuvB like AAA ATPase 1)
- PIH1D1 (PIH1 domain containing 1)
- URI1 (URI1 prefoldin like chaperone)
- TIMM50 (translocase of inner mitochondrial membrane 50)
- USP19 (ubiquitin specific peptidase 19)
- PPAT (phosphoribosyl pyrophosphate amidotransferase)
- DNAAF10 (dynein axonemal assembly factor 10)
- DPCD (deleted in primary ciliary dyskinesia homolog (mouse))
- SUMO4 (small ubiquitin like modifier 4)
- MLLT11 (MLLT11 transcription factor 7 cofactor)
- SUMO2 (small ubiquitin like modifier 2)
- RPAP3 (RNA polymerase II associated protein 3)
- ASB18 (ankyrin repeat and SOCS box containing 18)
- GORASP2 (golgi reassembly stacking protein 2)
- TUBB4A (tubulin beta 4A class IVa)
- SUGT1 (SGT1 assembly cochaperone of MIS12 kinetochore complex)
- UBC (ubiquitin C)
- SMURF1 (SMAD specific E3 ubiquitin protein ligase 1)
- RUVBL2 (RuvB like AAA ATPase 2)
- PDRG1 (p53 and DNA damage regulated 1)
- UXT (ubiquitously expressed prefoldin like chaperone)
- CACYBP (calcyclin binding protein)
- PFDN1 (prefoldin subunit 1)
- PFDN2 (prefoldin subunit 2)
- ENDOG (endonuclease G)
- ASB11 (ankyrin repeat and SOCS box containing 11)
- RADX (RPA1 related single stranded DNA binding protein, X-linked)
- ZNHIT2 (zinc finger HIT-type containing 2)

Gene list: PRPS1
phosphoribosyl pyrophosphate synthetase 1. This gene encodes an enzyme that catalyzes the phosphoribosylation of ribose 5-phosphate to 5-phosphoribosyl-1-pyrophosphate, which is necessary for purine metabolism and nucleotide biosynthesis. Defects in this gene are a cause of phosphoribosylpyrophosphate synthetase superactivity, Charcot-Marie-Tooth disease X-linked recessive type 5 and Arts Syndrome. Two transcript variants encoding different isoforms have been found for this gene. [provided by RefSeq, Feb 2011] (NCBI Entrez Gene Database, 5631)
Link: http://www.ncbi.nlm.nih.gov/gene/5631
